TEX44 (Homo sapiens): relations recorded in curated interaction databases

TEX44 interacts with APOC1 (IntAct/BioGRID) [PMID 32296183]; APP (BioGRID) [PMID 21832049]; C3orf33 (IntAct/BioGRID) [PMID 32296183]; CIDEB (IntAct/BioGRID) [PMID 32296183]; COX20 (IntAct/BioGRID) [PMID 32296183]; CPT1B (IntAct/BioGRID) [PMID 25416956, 32296183]; DERL1 (IntAct/BioGRID) [PMID 32296183]; MICOS13 (IntAct/BioGRID) [PMID 32296183]; MPC2 (IntAct/BioGRID) [PMID 32296183]; RHBDD2 (IntAct/BioGRID) [PMID 32296183]; SYPL1 (IntAct/BioGRID) [PMID 32296183]; TIMM17B (IntAct/BioGRID) [PMID 32296183]; TMEM14B (IntAct/BioGRID) [PMID 32296183].